EBF4 (EBF transcription factor 4)
Homo sapiens, ChEA3 tissue library, innate immunity

Content: genes co-expressed with the factor in samples of this tissue

Co-expressed genes (299):
OR2I1 MT1CP UBD ANXA3 TTC4P1 MT1B RP11-249C24.12 IL31RA TIFA IL32 ZDHHC19 MT1DP MAGEA2 CFH LIPM MMP13 TCIM GBP7 GBP4 LAMC2 TMEM171 CXCL10 CACNG6 SLC7A2 NNMT
MYOCD IDO1 EDNRA NRG2 HAPLN3 AC234582.1 EXOC3L4 FDCSP MUC1 ANKRD22 KCTD14 VEGFC CFB CFAP161 CD38 FAM177A1 BMP2 IL11 EBI3 SLC22A3 PTHLH MRGPRX3 ACTC1 OR1F1 GBP1P1
KIAA1217 FERMT2 LIG4 F2RL2 MRGPRX4 OR11N1P IFI27 BDKRB1 CXCL11 PENK H1-0 LRIG3 CALHM6 UBQLN2 NGF C1S PCDH20 FOXC2 IFITM1 CSAG3 HOXB9 NRK TAP2 TAP1 HOXD8
ADAM19 TBX18 APOL3 C1R C19orf12 TBX3 GABRE JPH2 NPY NTN1 FAS TEK SCG3 BMAL2 PCNX1 CXCL9 CHI3L2 CYP27B1 HAND1 SIX5 TRIM6 LBP LMCD1 CBLN3 PTPRU
KDR CCL19 C1RL IL15RA SERPINB7 ELMO2 MACROH2A2 LIMK2 NPNT CCN1 HOXD10 GBP1 GBP3 GRAMD2B CNP OPTN USP6NL MT1A SNX7 RAB29 SLC6A9 LLNLF-176F2.1 OSBPL9 WARS1 FOXL1
SLCO2A1 DSP FAM222B ADGRL4 GATA6 DSC2 TRABD2B TMEM131 RP11-132M7.2 GCH1 AFAP1L2 MAGEA12 SECTM1 ITGA1 IL33 PDE4B CXCL13 SOWAHB SMCO2 TLR8 FAM135A CCN2 EXTL2 CSF2RB GIMAP8
GDF2 PITX2 PLSCR4 PNRC1 OSMR AMOTL2 SPATA9 PPA1 STC2 FRMD6 ITGB6 CCN4 AJUBA KISS1 GRIN3A ZBTB10 RP11-501C14.7 BRIP1 MYCT1 ADM2 CHSY3 C20orf141 KCNJ2 MFAP2 MEDAG
CPZ GOLM1 POPDC1 NOD2 ITGA2 SYDE1 SACK1B ASNS TOM1L1 EGFL6 ULK2 BMPR2 BGN APOL1 HOXC8 ADGRE1 ANXA8 SASH1 AF165138.7 RASGRP1 ETV7 CLDN7 LILRA3 HOXD9 WNT5A
TPBG CSAG1 NKIRAS2 RP11-495P10.9 C5orf52 XRN1 NECTIN3 CDC42EP2 THSD1 GPC6 DLC1 TBX2 TOR1B RBMS1 RNF38 CTHRC1 RP11-206L10.17 OR2B6 SYNPO IRF1 ARHGAP42 TAGLN TNFAIP1 GRIN2D NCF1B
PHLDB2 CXCL12 MAGEA9 BNC1 SPATS2L NCF1C CACNB3 SOX17 AC234582.2 IRF6 STAT3 STOM CD274 AIDA CUL1 LLNLF-173C4.2 IGFBP7 C1GALT1 CAMK2A ACHE CTB-60E11.11 CLDN12 ST6GALNAC5 COL18A1 FAM20A
PAWR FCAMR FBXO6 CHAC1 TYRP1 ASPHD2 AIM2 CEP135 FKBP10 VTN LAP3 GBP2 EFEMP2 RNF19B GJD3 GAREM2 PVR ZNRF2 SLAMF7 CSRNP2 TBX15 LAD1 CLIC4 TIA1 SEC24A
NPPB IFITM3 CPT1B PXT1 BTC VAX2 EGFLAM MCOLN2 H2AC6 RBPJL WNT2 DIRC1 HSPB8 ACTG2 HOXC6 HOXC9 RP11-730A19.9 FCGR1CP TMEM41A C5orf15 ROR2 ACTA2 HESX1 TM6SF2
